Idiopathic Generalized Epilepsy 16
Rattus norvegicus, Rat Genome Database disease ontology annotations

Identifier: DOID:9004958
Synonyms: EIG16; idiopathic generalized epilepsy, susceptibility to, 16
Parent terms: is a Idiopathic Generalized Epilepsy
Evidence codes: ISO sequence orthology

Genes annotated directly (1):
- Kcnma1 (potassium calcium-activated channel subfamily M alpha 1): ISO from OMIM; ISO from ClinVar PMID:25741868
